Organism: Homo sapiens
Source: GTRD 20.06 (part 1 of 4)
Method: at least one ChIP-seq meta-cluster of the factor in the promoter, -1000 to +100 bp from the transcription start site

Bound genes (10999):
A2ML1, AAAS, AACS, AADAT, AAGAB, AAK1, AAMDC, AAMP, AAR2, AARS2, AARSD1, AASDHPPT, AASS, AATBC, AATF, ABCA11P, ABCA15P, ABCA17P, ABCA2, ABCA3, ABCA4, ABCA5, ABCA7, ABCB6, ABCB7,
ABCB8, ABCB9, ABCC10, ABCC4, ABCC5, ABCC5-AS1, ABCD3, ABCD4, ABCE1, ABCF1, ABCG2, ABHD10, ABHD11, ABHD12, ABHD13, ABHD14B, ABHD16A, ABHD17A, ABHD17B, ABHD18, ABHD2, ABHD3, ABI1, ABI3BP, ABITRAM,
ABLIM1, ABLIM2, ABLIM3, ABR, ABRACL, ABRAXAS1, ABRAXAS2, ABT1, ABTB1, AC002310.2, AC002470.1, AC002511.1, AC003102.1, AC003988.1, AC004054.1, AC004069.1, AC004160.1, AC004241.4, AC004771.3, AC004771.4, AC004803.1, AC004870.4, AC004908.2, AC005224.1, AC005229.4,
AC005256.1, AC005288.1, AC005324.5, AC005332.4, AC005342.1, AC005392.3, AC005393.1, AC005519.1, AC005540.1, AC005597.1, AC005614.1, AC005625.1, AC005696.1, AC005736.2, AC005786.2, AC005828.4, AC005837.4, AC005972.1, AC005972.3, AC006026.3, AC006213.2, AC006238.1, AC006299.1, AC006435.1, AC006449.2,
AC006504.7, AC006974.1, AC007029.1, AC007216.2, AC007250.1, AC007405.3, AC007513.1, AC007563.2, AC008060.2, AC008403.3, AC008438.2, AC008525.2, AC008572.1, AC008608.2, AC008622.2, AC008641.1, AC008655.2, AC008686.1, AC008734.2, AC008735.2, AC008738.1, AC008764.6, AC008875.1, AC009126.1, AC009133.2,
AC009133.4, AC009292.2, AC009309.1, AC009403.2, AC009464.1, AC009486.1, AC009495.3, AC009509.2, AC009511.2, AC009522.1, AC009570.1, AC009720.1, AC009779.5, AC009812.1, AC010271.2, AC010273.3, AC010319.3, AC010319.5, AC010327.5, AC010761.2, AC010761.5, AC010761.6, AC010883.1, AC010913.1, AC010997.3,
AC010997.5, AC011445.2, AC011450.1, AC011466.1, AC011474.2, AC011481.1, AC011500.3, AC011815.1, AC012150.1, AC012313.7, AC012313.9, AC012358.3, AC012409.1, AC012615.1, AC012615.5, AC013356.3, AC013480.1, AC013509.1, AC013565.3, AC015726.2, AC015795.1, AC015802.3, AC015802.5, AC015813.1, AC015849.2,
AC015871.4, AC015912.3, AC016027.1, AC016257.1, AC016526.4, AC016722.3, AC016773.1, AC017048.2, AC017100.1, AC017104.3, AC018521.7, AC018638.7, AC018653.1, AC018761.2, AC020659.2, AC020765.2, AC020910.5, AC020922.4, AC020978.5, AC021016.3, AC022113.1, AC022146.2, AC022154.1, AC022201.2, AC022364.1,
AC022367.1, AC022509.4, AC022537.1, AC022706.1, AC022784.3, AC022916.1, AC023034.2, AC023347.1, AC023389.1, AC023794.6, AC024267.6, AC024909.1, AC025165.5, AC025370.1, AC025437.3, AC025437.4, AC025437.5, AC025752.1, AC025754.1, AC025766.1, AC026191.1, AC026202.3, AC026471.4, AC026770.1, AC026780.2,
AC026803.2, AC027088.2, AC037486.1, AC040170.1, AC044849.1, AC046130.1, AC048341.2, AC048344.4, AC051619.8, AC063962.1, AC064807.3, AC067930.1, AC068205.1, AC068205.2, AC068234.3, AC068418.1, AC068675.1, AC068724.1, AC068831.6, AC069213.1, AC069234.5, AC073263.2, AC073283.2, AC073389.1, AC073508.3,
AC073530.1, AC073842.1, AC073896.4, AC074032.1, AC074044.1, AC074138.1, AC074194.1, AC074286.1, AC078846.1, AC078850.2, AC078883.2, AC078929.1, AC079305.1, AC079305.3, AC079336.1, AC079760.1, AC080013.3, AC080075.1, AC083843.2, AC084082.1, AC084211.1, AC084346.1, AC084809.1, AC087239.1, AC087280.2,
AC087289.2, AC087388.1, AC087392.5, AC087521.3, AC087623.2, AC090181.2, AC090559.2, AC090607.5, AC090826.2, AC090844.2, AC091045.1, AC091062.1, AC091185.1, AC091212.1, AC091271.1, AC091736.1, AC091965.1, AC092119.2, AC092468.1, AC092675.1, AC092675.2, AC092720.1, AC092807.3, AC092944.1, AC093152.1,
AC093248.1, AC093424.1, AC093503.1, AC093512.1, AC093523.1, AC093620.1, AC093702.1, AC095057.2, AC096536.2, AC096745.2, AC097532.2, AC098850.2, AC098934.4, AC099508.1, AC099554.1, AC100791.2, AC100793.2, AC100835.1, AC100871.2, AC103591.3, AC103724.3, AC103740.2, AC103769.1, AC103925.1, AC103952.1,
AC104123.1, AC104506.1, AC104695.4, AC104985.1, AC105137.2, AC106028.2, AC106739.1, AC106791.2, AC107373.2, AC107905.1, AC108134.2, AC108463.2, AC108482.1, AC109597.2, AC112220.2, AC112907.1, AC113398.2, AC114271.1, AC114489.1, AC114956.1, AC115102.1, AC116021.1, AC118553.1, AC118658.1, AC118754.2,
AC118755.1, AC120024.1, AC121761.2, AC124067.1, AC124067.2, AC124067.4, AC124276.1, AC125603.1, AC125603.4, AC125613.1, AC126696.1, AC126773.6, AC127002.2, AC127024.2, AC129492.2, AC131254.2, AC132872.2, AC133106.1, AC133550.3, AC134682.1, AC134772.1, AC135048.3, AC135178.4, AC135371.1, AC137579.1,
AC137579.2, AC137590.2, AC137630.3, AC137834.2, AC138393.3, AC138466.1, AC138932.5, AC139149.1, AC139530.1, AC142472.1, AC145285.3, AC145285.6, AC211476.2, AC231533.1, AC233992.3, AC242426.2, AC242426.3, AC243654.3, AC244093.3, AC244453.2, AC245014.1, AC245014.3, AC245140.2, AC246785.3, AC254629.1,
AC254633.1, ACAA2, ACACA, ACAD10, ACAD11, ACADL, ACADM, ACADS, ACADSB, ACAP3, ACAT1, ACAT2, ACBD3, ACBD4, ACBD5, ACBD7, ACHE, ACIN1, ACLY, ACO2, ACOT1, ACOT13, ACOT2, ACOT7, ACOX1,
ACOX2, ACOX3, ACP2, ACP6, ACSF3, ACSL3, ACSS2, ACTA2, ACTB, ACTG1, ACTG1P25, ACTL6A, ACTMAP, ACTN1, ACTN1-DT, ACTN2, ACTN4, ACTR2, ACTR3C, ACTR5, ACTR6, ACTR8, ACVR1, ACVR1B, ACVR2A,
ACY1, ACYP2, AD000671.3, ADA, ADAM10, ADAM11, ADAM15, ADAM19, ADAMDEC1, ADAMTS1, ADAMTS16-DT, ADAMTS17, ADAMTS19, ADAMTS3, ADAMTS6, ADAMTS7, ADAMTS7P4, ADAMTSL1, ADAP2, ADAR, ADARB1, ADAT1, ADAT2, ADCK1, ADCK5,
ADCY3, ADCY6, ADCY6-DT, ADCYAP1, ADD3, ADD3-AS1, ADGRA2, ADGRB3, ADGRE3, ADGRF3, ADGRF4, ADGRF5, ADGRG6, ADGRL1, ADGRL1-AS1, ADGRL2, ADGRV1, ADHFE1, ADI1, ADIPOR2, ADISSP, ADK, ADNP, ADNP2, ADORA1,
ADORA2A, ADORA2B, ADPGK, ADPGK-AS1, ADPRHL1, ADPRM, ADPRS, ADRA1A, ADRA1B, ADRA1D, ADRB1, ADRM1, ADSL, AEBP2, AF106564.1, AF111167.1, AF129075.2, AF213884.3, AFAP1L1, AFF1, AFF4, AFF4-DT, AFG1L, AFG2A, AFTPH,
AGA, AGAP1, AGAP2, AGAP2-AS1, AGAP3, AGBL3, AGBL5, AGER, AGFG1, AGFG2, AGGF1, AGK, AGK-DT, AGL, AGO1, AGO2, AGO3, AGPAT1, AGPAT2, AGPAT3, AGPAT4, AGPS, AGR2, AGTPBP1, AHCY,
AHCYL1, AHCYL2, AHNAK, AHRR, AHSA2P, AIDA, AIFM1, AIG1, AIMP1, AIP, AIRIM, AJ003147.1, AJ003147.2, AJUBA, AK2, AK3, AK4, AK6, AKAP1, AKAP10, AKAP11, AKAP13, AKAP14, AKAP19, AKAP7,
AKAP8, AKAP8L, AKAP9, AKIRIN2, AKNA, AKR1A1, AKR1B1, AKT1, AKT1S1, AKT2, AKT3, AL008635.1, AL008721.2, AL009181.1, AL020994.1, AL020996.1, AL021878.2, AL022157.1, AL022313.2, AL022724.2, AL023803.3, AL031432.3, AL031665.2, AL031687.1, AL033528.2,
AL034349.1, AL034374.1, AL034428.1, AL034548.1, AL035658.1, AL035701.1, AL049597.2, AL049648.1, AL049651.2, AL049780.2, AL049796.1, AL049840.3, AL049840.5, AL078587.1, AL078645.1, AL080276.2, AL109945.1, AL109976.1, AL117332.1, AL117335.1, AL117378.2, AL121672.1, AL121759.2, AL121970.1, AL132857.1,
AL133396.2, AL133551.1, AL135787.1, AL136115.1, AL136131.3, AL136298.1, AL136301.1, AL136309.4, AL137060.3, AL137856.1, AL138762.1, AL138916.1, AL138966.2, AL138995.1, AL139246.4, AL139288.1, AL139384.2, AL139412.1, AL139424.1, AL157392.3, AL157400.5, AL157813.1, AL157888.1, AL158835.2, AL160291.1,
AL161421.1, AL161640.1, AL161785.3, AL161937.1, AL162171.1, AL162258.2, AL162464.1, AL162591.2, AL162595.2, AL162713.1, AL162726.1, AL353622.2, AL353708.3, AL353743.2, AL353771.1, AL354811.1, AL354824.1, AL354892.1, AL354919.1, AL354919.2, AL355001.2, AL355112.1, AL355472.2, AL355482.1, AL355803.1,
AL356289.1, AL356488.2, AL356859.1, AL357033.3, AL357078.1, AL357314.1, AL357552.2, AL358781.1, AL358933.1, AL359182.1, AL359711.2, AL359764.1, AL359878.1, AL359915.1, AL360181.4, AL365436.2, AL390066.1, AL390866.1, AL391069.3, AL391095.3, AL392046.1, AL392086.1, AL392089.1, AL392172.1, AL442128.2,
AL450344.3, AL451085.1, AL512380.2, AL512604.3, AL512625.2, AL512791.1, AL513314.1, AL513320.1, AL583810.3, AL590302.1, AL590705.1, AL590787.1, AL591167.1, AL592431.1, AL592494.2, AL627171.1, AL645608.8, AL645924.1, AL645939.4, AL669970.2, AL672277.1, AL691403.2, AL731577.2, AL732292.2, AL807740.1,
AL928654.2, ALAD, ALCAM, ALDH1A2, ALDH1L1, ALDH2, ALDH3A2, ALDH5A1, ALDH7A1, ALDH9A1, ALDOA, ALG1, ALG10, ALG10B, ALG12, ALG13, ALG2, ALG3, ALG5, ALG6, ALG9, ALKAL1, ALKBH1, ALKBH2, ALKBH3,
ALKBH3-AS1, ALKBH5, ALKBH6, ALOX12B, ALOX12P2, ALOXE3, ALPK1, ALPL, ALS2, ALYREF, AMACR, AMBN, AMBRA1, AMDHD1, AMDHD2, AMN1, AMN1-AS1, AMOTL1, AMOTL2, AMPD2, AMPD3, AMPH, AMZ2, ANAPC10, ANAPC11,
ANAPC16, ANAPC2, ANAPC5, ANAPC7, ANG, ANGEL1, ANGEL2, ANGPT1, ANK1, ANK2, ANK3, ANKDD1B, ANKFY1, ANKH, ANKMY1, ANKRD10, ANKRD11, ANKRD12, ANKRD13A, ANKRD13C, ANKRD13C-DT, ANKRD13D, ANKRD17, ANKRD17-DT, ANKRD18B,
ANKRD19P, ANKRD2, ANKRD20A5P, ANKRD23, ANKRD24, ANKRD26, ANKRD27, ANKRD28, ANKRD33B, ANKRD34A, ANKRD34B, ANKRD36, ANKRD37, ANKRD39, ANKRD40, ANKRD42, ANKRD42-DT, ANKRD44, ANKRD46, ANKRD50, ANKRD52, ANKRD54, ANKRD55-AS1, ANKRD6, ANKRD63,
ANKRD7, ANKS1B, ANKS3, ANKS6, ANLN, ANO8, ANP32A, ANP32B, ANP32E, ANTKMT, ANTXR1, ANTXR2, ANXA11, ANXA2, ANXA2R, ANXA2R-AS1, ANXA3, ANXA4, ANXA5, ANXA6, ANXA9, AOC2, AP000347.2, AP000350.5, AP000640.1,
AP000692.2, AP000757.2, AP000769.2, AP000821.1, AP000842.1, AP000873.3, AP000894.4, AP000911.1, AP001021.3, AP001062.2, AP001107.5, AP001160.3, AP001172.2, AP001178.1, AP001267.2, AP001267.4, AP001363.2, AP001372.1, AP001412.1, AP001437.1, AP002478.2, AP002807.1, AP003068.1, AP003119.3, AP003174.1,
AP003392.4, AP004609.3, AP005131.2, AP005137.2, AP005264.1, AP005329.3, AP005432.1, AP1AR, AP1G1, AP1G2, AP1S1, AP2A1, AP2M1, AP2S1, AP3B2, AP3D1, AP3M1, AP3M2, AP3S1, AP3S2, AP4B1, AP4E1, AP4M1, AP5B1, AP5M1,
AP5S1, APBA1, APBA2, APBA3, APBB1, APBB2, APC, APEH, APEX1, APH1A, API5, APLP1, APOBEC3B, APOBEC3C, APOBEC3D, APOBEC3H, APOL2, APOLD1, APOO, APP, APPBP2, APPL1, APPL2, APRT, APTX,
AQP10, AQP4, AQR, ARAP1, ARAP3, ARB2A, ARCN1, AREG, AREL1, ARF1, ARF3, ARF4, ARF5, ARF6, ARFGAP1, ARFGAP2, ARFGEF2, ARFRP1, ARG2, ARHGAP1, ARHGAP10, ARHGAP11A, ARHGAP11B-DT, ARHGAP12, ARHGAP15,
ARHGAP21, ARHGAP22, ARHGAP24, ARHGAP26, ARHGAP27, ARHGAP28, ARHGAP31-AS1, ARHGAP32, ARHGAP35, ARHGAP40, ARHGAP42-AS1, ARHGAP45, ARHGAP5, ARHGDIA, ARHGEF1, ARHGEF10, ARHGEF11, ARHGEF12, ARHGEF17, ARHGEF2, ARHGEF28, ARHGEF37, ARHGEF38, ARHGEF39, ARHGEF6,
ARHGEF7, ARID1A, ARID1B, ARID2, ARID3A, ARID3B, ARID4A, ARID5B, ARIH1, ARIH2, ARIH2OS, ARL14EP, ARL14EPL, ARL2BP, ARL3, ARL4A, ARL4D, ARL5B, ARL6, ARL6IP1, ARL6IP4, ARL6IP5, ARL6IP6, ARL8B, ARMC1,
ARMC10, ARMC2, ARMC6, ARMC7, ARMC8, ARMC9, ARMCX5, ARMCX5-GPRASP2, ARMH3, ARMH4, ARNT, ARPC2, ARPC4, ARPC4-TTLL3, ARPC5, ARPC5L, ARPIN, ARPIN-AP3S2, ARPP19, ARRB1, ARRB2, ARRDC1-AS1, ARRDC2, ARRDC3, ARRDC3-AS1,
ARRDC4, ARSB, ARSG, ARSK, ARTN, ARV1, ARVCF, ASAH1, ASAH2B, ASAP2, ASB1, ASB16-AS1, ASB2, ASB5, ASB6, ASB8, ASCC1, ASCC2, ASF1A, ASF1B, ASGR1, ASH1L, ASH2L, ASIC1, ASIC4,
ASIP, ASNSD1, ASPH, ASPHD1, ASPM, ASPSCR1, ASS1, ASTN1, ASTN2, ATAD1, ATAD3B, ATAD5, ATAT1, ATE1, ATF1, ATF2, ATF3, ATF6, ATF7, ATF7-NPFF, ATF7IP, ATG10, ATG101, ATG12, ATG14,
ATG16L2, ATG2A, ATG2B, ATG4A, ATG4B, ATG5, ATIC, ATL1, ATM, ATMIN, ATN1, ATOSA, ATOSB, ATOX1, ATP10D, ATP11A, ATP11C, ATP13A1, ATP13A2, ATP13A3, ATP1A1, ATP1A1-AS1, ATP1B1, ATP1B3, ATP23,
ATP2A2, ATP2B1, ATP2B4, ATP2C1, ATP4A, ATP5F1A, ATP5F1B, ATP5IF1, ATP5MC2, ATP5MC3, ATP5ME, ATP5MF, ATP5MF-PTCD1, ATP5MFP1, ATP5MJ, ATP5MK, ATP5PF, ATP6V0A1, ATP6V0B, ATP6V0C, ATP6V0CP3, ATP6V0D1, ATP6V0D1-DT, ATP6V0E1, ATP6V0E2,
ATP6V1A, ATP6V1B1-AS1, ATP6V1B2, ATP6V1D, ATP6V1E1, ATP6V1E2, ATP6V1F, ATP6V1G1, ATP6V1G1P5, ATP6V1G2, ATP6V1G2-DDX39B, ATP6V1H, ATP7A, ATP8A1, ATP8B1-AS1, ATP8B2, ATP8B3, ATPAF1, ATPAF2, ATPSCKMT, ATR, ATRAID, ATRN, ATRNL1, ATRX,
ATXN10, ATXN2, ATXN2L, ATXN3, ATXN7, ATXN7L1, AUH, AUNIP, AUP1, AURKA, AURKAIP1, AURKB, AUTS2, AVPI1, AXDND1, AXIN2, AXL, AZI2, B2M, B3GALT5, B3GALT5-AS1, B3GALT9, B3GAT3, B3GLCT, B4GALNT1,
B4GALT1, B4GALT3, B4GALT4, B4GALT5, B4GALT6, B4GALT7, B9D1, BAALC, BABAM1, BACC1, BACH2, BAG1, BAG3, BAG4, BAG6, BAIAP2, BAK1, BANF1, BANP, BAP1, BARD1, BARHL1, BARX2, BASP1, BATF2,
BATF3, BAX, BAZ1A, BAZ1A-AS1, BAZ1B, BAZ2A, BAZ2B, BBC3, BBIP1, BBOX1-AS1, BBS1, BBS10, BBS4, BBS5, BBX, BCAN-AS2, BCAR3, BCAS3, BCAT1, BCAT2, BCDIN3D, BCDIN3D-AS1, BCKDHA, BCKDK, BCL10,
BCL11A, BCL11B, BCL2L1, BCL2L12, BCL2L13, BCL2L15, BCL3, BCL6, BCL7C, BCL9, BCL9L, BCO1, BCORL1, BCRP2, BCS1L, BCYRN1, BDH2, BDKRB2, BDP1, BECN1, BEGAIN, BEND3, BEND5, BEND6, BEST1,
BFAR, BFSP1, BHLHE22, BHLHE40, BHLHE40-AS1, BHLHE41, BICD1, BICD1-AS1, BICD2, BICDL2, BICRAL, BIK, BIN3, BIRC3, BIRC5, BIRC6, BIVM, BKGD, BLACAT1, BLM, BLMH, BLOC1S1, BLOC1S2, BLOC1S5, BLOC1S5-TXNDC5,
BLOC1S6, BLTP2, BLTP3B, BLTP3B-DT, BLZF1, BMF, BMP1, BMP2K, BMP3, BMP7, BMPR1B, BMS1, BMS1P1, BMS1P4, BMS1P4-AGAP5, BNC2, BNC2-AS1, BNIP1, BNIP3, BNIP3L, BOC, BOD1, BOD1L1, BOLA1, BOLA3,
BOLA3-DT, BORA, BORCS5, BORCS8, BPGM, BPHL, BPIFC, BPTF, BRAF, BRAP, BRAT1, BRCA1, BRD10, BRD2, BRD3OS, BRD4, BRD8, BRD9, BRF2, BRI3, BRI3BP, BRINP2, BRIX1, BRK1, BRME1,
BRMS1L, BROX, BRPF1, BRSK2, BSCL2, BSDC1, BSG, BTAF1, BTBD1, BTBD19, BTBD8, BTBD9, BTD, BTF3, BTF3L4, BTG1, BTK, BTN2A1, BTN2A2, BTRC, BUB1B, BUB3, BUD23, BUD31, BX284668.6,
BX322234.2, BYSL, BZW2, C10orf143, C10orf67, C10orf88, C10orf88B, C10orf90, C10orf95-AS1, C11orf52, C11orf58, C11orf65, C11orf68, C11orf71, C12orf43, C12orf57, C12orf60, C12orf75, C12orf76, C14orf119, C14orf93, C15orf40, C15orf61, C16orf46, C16orf95-DT,
C17orf100, C17orf58, C17orf67, C17orf75, C18orf32, C19orf12, C19orf25, C19orf38, C19orf44, C19orf47, C19orf48P, C19orf53, C1GALT1C1, C1GALT1C1L, C1orf105, C1orf122, C1orf159, C1orf174, C1orf185, C1orf198, C1orf21, C1orf21-DT, C1orf216, C1orf232, C1orf52,
C1orf53, C1orf56, C1orf74, C1QBP, C1QL4, C1QTNF2, C1QTNF6, C1R, C1RL, C20orf141, C20orf203, C20orf96, C21orf58, C22orf23, C22orf39, C2CD2L, C2CD3, C2CD4A, C2CD4C, C2CD5, C2orf42, C2orf68, C2orf76, C2orf92, C3orf38,
C3orf49, C3orf80, C4orf33, C4orf36, C4orf46, C4orf54, C5AR1, C5orf15, C5orf22, C5orf24, C5orf34, C5orf47, C6orf118, C6orf120, C6orf136, C6orf141, C6orf47, C6orf58, C6orf62, C6orf89, C7orf25, C8orf33, C8orf34, C8orf44, C8orf76,
C8orf88, C9, C9orf43, C9orf72, C9orf85, CA11, CA14, CA2, CA5B, CAAP1, CAB39, CAB39L, CABIN1, CABLES2, CABP1, CABP1-DT, CABYR, CACHD1, CACNA1A, CACNA2D4, CACNB1, CACNB2, CACNB3, CACNG2, CACNG8,
CACTIN, CACUL1, CACYBP, CAD, CADM1-AS1, CADPS2, CAGE1, CALCB, CALCRL, CALD1, CALHM4, CALHM5, CALM1, CALM2, CALM3, CALR, CALR3, CALU, CAMK2B, CAMK2D, CAMK2N1, CAMK4, CAMKK2, CAMKMT, CAMLG,
CAMP, CAMTA1, CAMTA2, CAND1, CAND2, CANT1, CANX, CAP1, CAP1P2, CAP2, CAPG, CAPN10, CAPN2, CAPN7, CAPNS1, CAPRIN1, CAPS2, CAPZA1, CAPZA2, CARD10, CARD8, CARF, CARHSP1, CARHSP1-DT, CARMIL1,
CARS1, CARS2, CASC18, CASC2, CASC3, CASKIN2, CASP2, CASP3, CASP6, CASP7, CASP8, CASP8AP2, CASP9, CASQ1, CAST, CASTOR3P, CASZ1, CATSPERD, CATSPERE, CATSPERG, CAV1, CAV2-DT, CBFA2T2, CBLB, CBLL1,
CBLN1, CBLN2, CBLN3, CBR1, CBR3-AS1, CBR4, CBX1, CBX2, CBX4, CBX5, CBX6, CBY1, CC2D1A, CC2D1B, CC2D2A, CC2D2B, CCAR1, CCAR2, CCBE1, CCDC102B, CCDC106, CCDC107, CCDC112, CCDC117, CCDC12,
CCDC121, CCDC122, CCDC125, CCDC126, CCDC134, CCDC137, CCDC138, CCDC142, CCDC146, CCDC149, CCDC15, CCDC159, CCDC162P, CCDC163, CCDC169, CCDC169-SOHLH2, CCDC174, CCDC177, CCDC18, CCDC186, CCDC191, CCDC192, CCDC194, CCDC196, CCDC24,
CCDC25, CCDC28A, CCDC28A-AS1, CCDC3, CCDC30, CCDC33, CCDC33-AS1, CCDC34, CCDC38, CCDC50, CCDC57, CCDC6, CCDC61, CCDC62, CCDC66, CCDC69, CCDC77, CCDC8, CCDC80, CCDC83, CCDC85C, CCDC86, CCDC86P2, CCDC88A, CCDC88B,
CCDC9, CCDC90B, CCDC91, CCDC92B, CCDC97, CCDC9B, CCHCR1, CCL26, CCM2, CCN5, CCNA2, CCNB1, CCNB1IP1, CCNB3, CCND1, CCND2, CCND3, CCNDBP1, CCNE1, CCNE2, CCNG2, CCNI, CCNJL, CCNL1, CCNO,
CCNO-DT, CCNT1, CCNT2, CCNY, CCNYL1, CCP110, CCR10, CCR5, CCT2, CCT3, CCT5, CCT6A, CCT6B, CCT7, CCT8, CCZ1B, CCZ1P1, CD101-AS1, CD164, CD24, CD274, CD276, CD2BP2, CD300LG, CD37,
CD46, CD46P1, CD58, CD6, CD72, CD8A, CD9, CD99, CDC123, CDC14A, CDC16, CDC20, CDC23, CDC25C, CDC26, CDC27, CDC37, CDC37L1, CDC37L1-DT, CDC40, CDC42, CDC42BPA, CDC42EP1, CDC42EP3, CDC42EP4,
CDC42SE1, CDC42SE2, CDC45, CDC50A, CDC5L, CDC6, CDC7, CDC73, CDCA2, CDCA3, CDCA4, CDCA5, CDCA7L, CDCA8, CDH2, CDH23-AS1, CDH24, CDH3-AS1, CDH7, CDHR3, CDHR4, CDIN1, CDIP1, CDIPT, CDIPTOSP,
CDK1, CDK11A, CDK12, CDK13, CDK17, CDK18, CDK19, CDK2, CDK20, CDK4, CDK5, CDK5RAP1, CDK5RAP2, CDK5RAP3, CDK6, CDK6-AS1, CDKAL1, CDKL1, CDKL3, CDKL4, CDKL5, CDKN1A, CDKN1B, CDKN2A, CDKN2AIP,
CDKN2B, CDKN2C, CDKN2D, CDKN3, CDNF, CDO1, CDPF1, CDT1, CDV3, CEACAM16-AS1, CEACAM19, CEBPA, CEBPA-DT, CEBPB-AS1, CEBPG, CEBPZ, CECR2, CELF1, CELF2, CELF3, CELF4, CELF6, CELSR2, CELSR3, CEMIP,
CENPB, CENPC, CENPF, CENPH, CENPI, CENPK, CENPM, CENPO, CENPP, CENPQ, CENPS, CENPS-CORT, CENPT, CENPU, CENPUP2, CENPV, CENPW, CEP112, CEP126, CEP131, CEP135, CEP164P1, CEP170, CEP20, CEP250,
CEP290, CEP350, CEP41, CEP44, CEP55, CEP57, CEP57L1, CEP70, CEP76, CEP78, CEP83, CEP83-DT, CEP85, CEP89, CEP95, CEPT1, CERS5, CES2, CES3, CES5A, CETN3, CETN3-AS1, CFAP144, CFAP20, CFAP206,
CFAP20DC-AS1, CFAP210, CFAP251, CFAP276, CFAP298, CFAP298-TCP10L, CFAP299, CFAP410, CFAP418, CFAP46, CFAP54, CFAP57, CFAP61, CFAP69, CFAP73, CFAP74, CFAP90, CFAP95-DT, CFDP1, CFL1, CFL1P1, CFLAR, CFLAR-AS1, CGA, CGGBP1,
CGN, CH25H, CHAC2, CHAMP1, CHCHD1, CHCHD10, CHCHD2, CHCHD2P1, CHCHD3, CHCHD4, CHCHD5, CHCHD6, CHCT1, CHD1, CHD1L, CHD2, CHD3, CHD5, CHD6, CHD7, CHD8, CHD9, CHEK1, CHEK2, CHERP,
CHFR, CHGB, CHIC1, CHILL1, CHIT1, CHKB, CHKB-DT, CHLSN, CHML, CHMP1B, CHMP2A, CHMP4A, CHMP4B, CHMP4C, CHMP5, CHN1, CHN2, CHP1, CHPF, CHPF2, CHRM1-AS1, CHRNA5, CHRNA7, CHRNB1, CHST11,
CHST8, CHSY1, CHTF18, CHUK, CIAO1, CIAO2A, CIAO2B, CIAPIN1, CIB1, CIB2, CIBAR1, CIC, CIDEB, CIDECP1, CIITA, CILK1, CIMAP1C, CIMIP5, CIMIP6, CINP, CIP2A, CIPC, CIRBP, CIROP, CIRSR,
CISD1, CISD2, CISD3, CISTR, CIT, CITED1, CITED2, CIZ1, CKAP2, CKAP2L, CKAP5, CKB, CKLF, CKLF-CMTM1, CKMT2, CKMT2-AS1, CKS1B, CLASP1, CLASP2, CLCC1, CLCN2, CLCN3, CLDN1, CLDN12, CLDN14-AS1,
CLDN16, CLDN4, CLDN7, CLDND1, CLEC16A, CLEC2D, CLEC4OP, CLHC1, CLIC1, CLINT1, CLIP1, CLK1, CLK2, CLK3, CLK4, CLMP, CLN3, CLN8, CLPB, CLPP, CLPTM1, CLPTM1L, CLPX, CLSPN, CLSTN1,
CLSTN2, CLTC, CLTCL1, CLUH, CLUL1, CLYBL, CMBL, CMPK1P2, CMTM3, CMTM7, CMTR1, CMTR2, CNBD2, CNDP2, CNEP1R1, CNGA1, CNIH1, CNIH2, CNIH3, CNIH3-AS2, CNIH4, CNKSR3, CNN3, CNNM2, CNNM3,
CNNM4, CNOT10, CNOT6, CNOT7, CNOT8, CNP, CNPY1, CNPY3, CNPY4, CNR1, CNST, CNTD1, CNTN2, CNTN4, CNTNAP1, CNTNAP2, CNTRL, CNTROB, COA1, COA3, COA4, COA5, COA7, COASY, COBLL1,
COCH, COG1, COG2, COG3, COG4, COG8, COIL, COL13A1, COL16A1, COL17A1, COL19A1, COL1A1, COL24A1, COL4A1, COL4A2, COL4A5, COL4A6, COL6A1, COL6A4P1, COL6A5, COL8A1, COL9A2, COL9A3, COMMD1, COMMD10,
COMMD2, COMMD3, COMMD4, COMMD5, COMMD6, COMMD7, COMTD1, COP1, COPA, COPB2, COPB2-DT, COPE, COPG2, COPS2, COPS3, COPS4, COPS5, COPS6, COPS7A, COPS7B, COPS8, COPS8-DT, COPS9, COQ10A, COQ3,
COQ7, COQ7-DT, COQ8A, COQ8B, COQ9, CORO1A, CORO1C, CORO2A, CORO2B, CORO7, COSMOC, COTL1, COX10, COX10-DT, COX14, COX15, COX16, COX17, COX18, COX6A1, COX6B1, COX6C, COX6CP7, COX7A2, COX7A2L,
COX7B, COX7C, COX8A, COX8CP1, COXFA4, CP, CPB2-AS1, CPD, CPE, CPEB1, CPEB1-AS1, CPEB2, CPEB4, CPED1, CPLANE1, CPLX2, CPNE3, CPNE4, CPNE8, CPOX, CPPED1, CPS1, CPSF1, CPSF2, CPSF3,
CPSF4, CPSF6, CPSF7, CPT1C, CPVL, CR1L, CRABP2, CRACDL, CRACR2A, CRACR2B, CRAT, CRBN, CRCP, CREB3, CREB3L2, CREB3L2-AS1, CREB3L4, CREB5, CREBL2, CREG1, CRELD1, CRELD2, CREM, CRHR1, CRIM1,
CRIM1-DT, CRIPT, CRK, CRKL, CRLF1, CRLF3, CRNKL1, CROCCP3, CRTAM, CRTAP, CRTC3-AS1, CRY1, CRYBB2P1, CRYBG1, CRYBG2, CRYBG3, CRYGS, CRYM, CRYZ, CRYZL1, CSAD, CSDC2, CSDE1, CSF1, CSGALNACT1,
CSGALNACT2, CSGALNACT2-DT, CSHL1, CSK, CSNK1D, CSNK1G1, CSNK1G2, CSNK1G3, CSNK2B, CSPG4, CSPP1, CSRNP2, CSRNP3, CSRP2, CST3, CST9, CSTBP1, CSTF1, CSTF2, CSTF3, CSTF3-DT, CSTPP1, CT62, CTAGE1, CTB-30L5.1,
CTBP2, CTC1, CTDNEP1, CTDSP1, CTDSP2, CTDSPL2, CTH, CTNNA1, CTNNA3, CTNNAL1, CTNNB1, CTNND1, CTNS, CTPS1, CTR9, CTRL, CTSA, CTSB, CTSC, CTSH, CTSS, CTTNBP2, CTTNBP2NL, CTU2, CUEDC1,
CUEDC2, CUL1, CUL2, CUL4A, CUL4B, CUL7, CUL9, CUTA, CUTC, CUX1, CWC15, CWC25, CWC27, CWF19L1, CWF19L2, CXADR, CXCL12, CXCL2, CXCL6, CXCL8, CXorf58, CXorf66, CXXC1, CXXC4, CXXC4-AS1,
CXXC5, CYB561A3, CYB561D1, CYB561D2, CYB5A, CYB5B, CYB5D2, CYB5R2, CYB5R4, CYCS, CYGB, CYP19A1, CYP1A1, CYP1B1, CYP1B1-AS1, CYP20A1, CYP26B1, CYP27A1, CYP2E1, CYP2R1, CYP39A1, CYP3A5, CYP4V2, CYP51A1, CYRIB,
CYTH1, CYTH2, CYTH3, DAAM2, DAB1, DAB2, DACH1, DAD1, DAGLB, DALRD3, DANCR, DAND5, DANT2, DAP3, DAPK2, DAPK3, DAPP1, DARS1, DAXX, DAZAP1, DAZAP2, DBF4, DBF4B, DBI, DBIL5P,
DBNDD2, DBNL, DBP, DBR1, DBT, DBX2, DCAF11, DCAF4, DCAF5, DCAF6, DCAF7, DCAF8, DCAF8-DT, DCAKD, DCBLD2, DCDC1, DCDC2, DCLRE1A, DCLRE1B, DCP1A, DCP1B, DCP2, DCPH1, DCTN1, DCTN2,
DCTN3, DCTN4, DCTN5, DCTN6-DT, DCTPP1, DCUN1D5, DCXR, DCXR-DT, DDA1, DDB1, DDB2, DDI2, DDIT4, DDIT4-AS1, DDN, DDOST, DDR1, DDR2, DDRGK1, DDX1, DDX10, DDX11, DDX11-AS1, DDX11L10, DDX11L5,
DDX17, DDX18, DDX19A, DDX19A-DT, DDX21, DDX23, DDX24, DDX27, DDX31, DDX39A, DDX39B, DDX39B-AS1, DDX3P2, DDX3X, DDX41, DDX46, DDX47, DDX49, DDX5, DDX50, DDX52, DDX54, DDX55, DDX56, DDX59,
DDX6, DDX60L, DEAF1, DECR1, DECR2, DEDD, DEF8, DEFB121, DEGS1, DEK, DELEC1, DENND1B, DENND2B, DENND3, DENND3-AS1, DENND4A, DENND4B, DENND5B, DENND5B-AS1, DENND6A, DENND6A-DT, DENR, DEPDC1, DEPDC1-AS1, DEPP1,
DERA, DESI1, DESI2, DET1, DFFA, DGAT2, DGCR8, DGKA, DGKE, DGKG, DGKH, DGLUCY, DGUOK, DHCR7, DHDDS, DHDH, DHFR, DHH-AS1, DHPS, DHRS1, DHRS12, DHRS13, DHRS3, DHRS4-AS1, DHRS4L1,
DHRS7B, DHTKD1, DHX16, DHX29, DHX30, DHX32, DHX33, DHX35, DHX36, DHX40, DHX8, DHX9, DIABLO, DIAPH1, DIAPH1-AS1, DIAPH3, DICER1, DICER1-AS1, DIDO1, DIMT1, DIP2A, DIP2B, DIP2C, DIPK1A, DIRC3,
DIS3, DIS3L, DIS3L-AS1, DIS3L2, DISC1, DISP1, DIXDC1, DKC1, DKK1, DKKL1, DLAT, DLC1, DLEU2, DLG2, DLG3, DLG5, DLGAP4, DLGAP4-AS1, DLGAP5, DLL1, DLST, DLX1, DLX2-DT, DLX3, DLX4,
DLX6, DMAC2, DMAC2L, DMAP1, DMC1, DMGDH, DMTF1, DMTF1-AS1, DMXL1, DNA2, DNAAF10, DNAAF19, DNAAF3, DNAAF4, DNAAF4-CCPG1, DNAAF8, DNAH14, DNAH6, DNAI1, DNAI3, DNAJA1, DNAJA2, DNAJA2-DT, DNAJA3, DNAJB1,
DNAJB11, DNAJB12, DNAJB14, DNAJB4, DNAJB6, DNAJC1, DNAJC11, DNAJC12, DNAJC13, DNAJC16, DNAJC18, DNAJC2, DNAJC24, DNAJC25, DNAJC25-GNG10, DNAJC28, DNAJC3, DNAJC3-DT, DNAJC30, DNAJC4, DNAJC5B, DNAJC6, DNAJC7, DNAL1, DNAL4,
DNALI1, DNASE1L2, DNER, DNLZ, DNM1, DNM1L, DNM2, DNM3, DNMBP, DNMT1, DNMT3A, DNPEP, DNPEP-AS1, DNPH1, DNTTIP1, DNTTIP2, DOC2A, DOCK1, DOCK5, DOCK7, DOCK7-DT, DOCK8, DOK1, DOLK, DOLPP1,
DONSON, DOP1A, DOP1B, DOT1L, DPAGT1, DPCD, DPF1, DPH1, DPH2, DPH3, DPH5, DPH5-DT, DPH7, DPM1, DPM2, DPM3, DPP3, DPP8, DPP9, DPY19L1, DPY19L2, DPY19L2P2, DPY19L3, DPY19L3-DT, DPY19L4,
DPY30, DPYD, DPYSL2, DPYSL3, DR1, DRAM2, DRAP1, DRC12, DRC2, DRC3, DRC4, DRC8, DRC9, DRD2, DRD4, DRG1, DRG2, DROSHA, DSC3, DSCAML1, DSCC1, DSE, DSEL-AS1, DSN1, DSP,
DSP-AS1, DST, DSTN, DSTYK, DTD2, DTL, DTNA, DTWD1, DTWD2, DTX3, DUS1L, DUS2, DUS3L, DUSP1, DUSP12, DUSP13B, DUSP14, DUSP16, DUSP19, DUSP3, DUSP4, DUSP6, DUSP7, DUT, DUX4L28,
DVL1, DVL2, DVL3, DYM, DYNC1I1, DYNC1I2, DYNC1LI1, DYNC1LI2, DYNC2H1, DYNC2I1, DYNC2I2, DYNLL1, DYNLL2-DT, DYNLRB1, DYNLRB2, DYNLT2, DYNLT2B, DYNLT3, DYNLT4, DYRK1A, DYRK1B, DYRK3, DYRK4, DZANK1, DZIP1,
DZIP1L, DZIP3, E2F1, E2F2, E2F3, E2F5, E2F6, E2F7, E2F8, E4F1, EAF1, EAPP, EARS2, EBAG9, EBF2, EBF3, EBLN3P, EBNA1BP2, EBPL, ECD, ECE1, ECE2, ECH1, ECHDC1, ECHDC2,
ECI1, ECI2, ECI2-DT, ECPAS, EDARADD, EDC3, EDC4, EDEM1, EDEM2, EDEM3, EDF1, EDN1, EDRF1, EDRF1-DT, EED, EEF1A1, EEF1A1P45, EEF1AKMT1, EEF1AKMT2, EEF1AKMT3, EEF1D, EEF1E1, EEF1G, EEF2, EEF2K,
EEFSEC, EEIG2, EEPD1, EFCAB10, EFCAB11, EFCAB14, EFCAB5, EFCAB7, EFHB, EFHC1, EFHD1, EFNA1, EFNA3, EFNA5, EFNB1, EFNB2, EFNB3, EFTUD2, EGF, EGFL7, EGFLAM-AS1, EGFR, EGLN2, EGLN3, EGR1,
EGR2, EGR3, EHBP1, EHHADH, EHMT1, EI24, EID2, EID2B, EIF1AD, EIF1P4, EIF2A, EIF2AK1, EIF2AK4, EIF2B1, EIF2B2, EIF2B3, EIF2B5, EIF2D, EIF2S1, EIF2S2, EIF2S3, EIF3A, EIF3B, EIF3E, EIF3F,
EIF3G, EIF3H, EIF3I, EIF3K, EIF3L, EIF3M, EIF4A1, EIF4A2, EIF4E, EIF4E1B, EIF4E2, EIF4E3, EIF4EBP2, EIF4ENIF1, EIF4G2, EIF4G3, EIF5, EIF5A, EIF5A2, EIF5B, EIPR1, ELAC1, ELAC2, ELAPOR1, ELAPOR2,
ELAVL1, ELAVL2, ELF1, ELF2, ELF3, ELFN1-AS1, ELK3, ELK4, ELL, ELL2, ELL3, ELMO1, ELMOD2, ELMOD3, ELOA-AS1, ELOA2, ELOF1, ELOVL1, ELOVL5, ELOVL6, ELOVL7, ELP1, ELP2, ELP3, ELP5,
ELP6, ELSPBP1, EMB, EMBP1, EMC1, EMC3, EMC4, EMC7, EMC9, EME1, EME2, EMG1, EMG1-1, EML1, EML2, EML4, EML6, EMP1, EMP2, EMSY, EMSY-DT, EMX2, EMX2OS, EN2, EN2-DT,
ENAH, ENC1, ENDOG, ENDOU, ENDOV, ENGASE, ENKD1, ENKUR, ENO1-AS1, ENO4, ENOPH1, ENOSF1, ENOX1, ENOX2, ENPEP, ENPP1, ENPP2, ENPP3, ENPP4, ENPP5, ENSA, ENSG00000004866, ENSG00000064489, ENSG00000100101, ENSG00000105793,
ENSG00000111671, ENSG00000111780, ENSG00000111850, ENSG00000115239, ENSG00000116957, ENSG00000119812, ENSG00000120341, ENSG00000120709, ENSG00000124224, ENSG00000124593, ENSG00000125695, ENSG00000126861, ENSG00000133961, ENSG00000136315, ENSG00000139323, ENSG00000140650, ENSG00000141858, ENSG00000141979, ENSG00000144455, ENSG00000145391, ENSG00000145979, ENSG00000151611, ENSG00000154874, ENSG00000156273, ENSG00000158169

Factor: ZNF35 (zinc finger protein 35)
